# B cell, Skin, Cutaneous Squamous Cell Carcinoma

Organism: Homo sapiens
Source: CellMarker 2.0
Tissue: Skin
Condition: Cutaneous Squamous Cell Carcinoma

Marker genes (4):
- CD79A (CD79a molecule): experiment (PMID 34934042)
- IGLL1 (immunoglobulin lambda like polypeptide 1): experiment (PMID 34934042)
- JCHAIN (joining chain of multimeric IgA and IgM): experiment (PMID 34934042)
- MZB1 (marginal zone B and B1 cell specific protein): experiment (PMID 34934042)

Cell Ontology: CL:0000236
Papers: Single-cell transcriptomic analysis reveals the critical molecular pattern of UV-induced cutaneous squamous cell carcinoma. Cell death & disease 2021 (PMID 34934042)
